microRNA set: retromer complex (GO:0030904)
Species: Homo sapiens
Database: miEAA, GO Annotations indirect mature

microRNAs (260):
hsa-miR-520a-3p, hsa-miR-21-5p, hsa-miR-197-5p, hsa-miR-548a-3p, hsa-miR-3691-3p, hsa-miR-3689c, hsa-miR-5680, hsa-miR-1229-5p, hsa-miR-6780a-5p, hsa-miR-3127-3p, hsa-miR-6790-3p, hsa-miR-7151-3p, hsa-miR-6821-3p, hsa-miR-128-3p, hsa-miR-520g-3p, hsa-miR-3140-3p, hsa-miR-6763-5p, hsa-miR-155-5p, hsa-miR-548aa, hsa-miR-4284, hsa-miR-548am-3p, hsa-miR-5697, hsa-miR-4534, hsa-miR-548aj-3p, hsa-miR-7106-5p,
hsa-miR-493-5p, hsa-miR-6513-5p, hsa-miR-129-5p, hsa-miR-6733-5p, hsa-miR-93-5p, hsa-miR-3666, hsa-miR-4770, hsa-miR-548aq-3p, hsa-miR-125a-3p, hsa-miR-605-3p, hsa-miR-20a-5p, hsa-miR-7977, hsa-miR-519c-3p, hsa-miR-301b-3p, hsa-miR-380-3p, hsa-miR-6834-3p, hsa-miR-3140-5p, hsa-miR-1252-3p, hsa-miR-8055, hsa-miR-3689a-3p, hsa-miR-1276, hsa-miR-5692c, hsa-miR-5589-5p, hsa-miR-30c-5p, hsa-miR-25-5p,
hsa-miR-142-5p, hsa-miR-1273h-5p, hsa-miR-3942-5p, hsa-miR-6788-5p, hsa-miR-302d-3p, hsa-miR-3122, hsa-miR-3913-5p, hsa-miR-6867-5p, hsa-miR-6851-5p, hsa-miR-28-3p, hsa-miR-4649-3p, hsa-miR-527, hsa-miR-6785-5p, hsa-miR-132-5p, hsa-miR-764, hsa-miR-658, hsa-miR-4430, hsa-miR-130a-3p, hsa-miR-6756-3p, hsa-miR-451b, hsa-miR-3925-5p, hsa-miR-1261, hsa-miR-548f-3p, hsa-miR-19a-5p, hsa-miR-6793-5p,
hsa-miR-19b-2-5p, hsa-miR-548ae-3p, hsa-miR-6086, hsa-miR-887-5p, hsa-miR-4658, hsa-miR-124-3p, hsa-miR-223-5p, hsa-miR-548p, hsa-miR-410-3p, hsa-miR-590-3p, hsa-miR-577, hsa-miR-6790-5p, hsa-miR-4311, hsa-miR-6735-5p, hsa-miR-3123, hsa-miR-219b-3p, hsa-miR-640, hsa-miR-548at-3p, hsa-miR-340-5p, hsa-miR-4700-5p, hsa-miR-580-5p, hsa-miR-520h, hsa-miR-1229-3p, hsa-miR-373-3p, hsa-miR-1228-3p,
hsa-miR-940, hsa-miR-520b-3p, hsa-miR-3150a-3p, hsa-miR-302e, hsa-miR-26b-5p, hsa-miR-7-5p, hsa-miR-3689b-3p, hsa-miR-520d-3p, hsa-miR-4680-5p, hsa-miR-6893-5p, hsa-miR-6088, hsa-miR-1323, hsa-miR-149-3p, hsa-miR-1224-3p, hsa-miR-27b-3p, hsa-miR-548ay-3p, hsa-miR-186-3p, hsa-miR-130b-3p, hsa-miR-6808-5p, hsa-miR-4749-3p, hsa-miR-141-5p, hsa-miR-30c-1-3p, hsa-miR-5692b, hsa-miR-372-3p, hsa-miR-5186,
hsa-miR-499b-3p, hsa-miR-7158-3p, hsa-miR-6879-5p, hsa-miR-95-3p, hsa-miR-548ar-3p, hsa-miR-6759-5p, hsa-miR-1-3p, hsa-miR-4768-3p, hsa-miR-6748-5p, hsa-let-7b-5p, hsa-miR-562, hsa-miR-3119, hsa-miR-302a-3p, hsa-miR-190a-3p, hsa-miR-16-5p, hsa-miR-328-3p, hsa-miR-19b-3p, hsa-miR-3160-5p, hsa-miR-3616-3p, hsa-miR-548az-3p, hsa-miR-377-5p, hsa-miR-7843-5p, hsa-miR-6778-3p, hsa-miR-210-5p, hsa-miR-744-3p,
hsa-miR-454-3p, hsa-miR-19a-3p, hsa-miR-302c-3p, hsa-miR-19b-1-5p, hsa-miR-708-5p, hsa-miR-34a-5p, hsa-miR-548o-3p, hsa-miR-20b-5p, hsa-miR-30b-3p, hsa-miR-3132, hsa-miR-3679-3p, hsa-miR-98-5p, hsa-miR-759, hsa-miR-513b-3p, hsa-miR-499a-3p, hsa-miR-548t-3p, hsa-miR-519a-3p, hsa-miR-383-3p, hsa-miR-6779-3p, hsa-miR-5590-3p, hsa-miR-3659, hsa-miR-1827, hsa-miR-302b-3p, hsa-miR-6739-5p, hsa-miR-6770-5p,
hsa-miR-375-3p, hsa-miR-6514-5p, hsa-miR-520c-3p, hsa-miR-203b-3p, hsa-miR-548as-3p, hsa-miR-143-3p, hsa-miR-3153, hsa-miR-4728-5p, hsa-miR-216a-3p, hsa-miR-4632-5p, hsa-miR-329-5p, hsa-miR-548ap-3p, hsa-miR-4669, hsa-miR-513a-5p, hsa-miR-186-5p, hsa-miR-4446-5p, hsa-miR-518a-5p, hsa-miR-571, hsa-miR-450a-1-3p, hsa-miR-6825-5p, hsa-miR-8089, hsa-miR-4731-5p, hsa-miR-8082, hsa-miR-4708-5p, hsa-miR-6799-5p,
hsa-miR-6885-3p, hsa-miR-3681-3p, hsa-miR-4295, hsa-miR-301a-3p, hsa-miR-28-5p, hsa-miR-361-3p, hsa-miR-197-3p, hsa-miR-3934-5p, hsa-miR-4667-5p, hsa-miR-6832-3p, hsa-miR-3163, hsa-miR-3689d, hsa-miR-655-5p, hsa-miR-548j-3p, hsa-miR-17-5p, hsa-miR-15a-5p, hsa-miR-652-3p, hsa-miR-548ah-3p, hsa-miR-4436b-3p, hsa-miR-1203, hsa-miR-31-5p, hsa-miR-6083, hsa-miR-4653-3p, hsa-miR-299-3p, hsa-miR-150-5p,
hsa-miR-30a-5p, hsa-miR-219a-1-3p, hsa-miR-15b-5p, hsa-miR-378a-5p, hsa-miR-3652, hsa-miR-106b-5p, hsa-miR-4703-5p, hsa-miR-497-3p, hsa-miR-3120-3p, hsa-miR-4668-5p, hsa-miR-939-5p, hsa-miR-3175, hsa-miR-519b-3p, hsa-miR-548e-3p, hsa-miR-5582-3p, hsa-miR-27a-3p, hsa-miR-574-5p, hsa-let-7a-5p, hsa-miR-5191, hsa-miR-302f, hsa-miR-4722-5p, hsa-miR-519d-3p, hsa-miR-3976, hsa-miR-24-3p, hsa-miR-30c-2-3p,
hsa-miR-6779-5p, hsa-miR-1343-5p, hsa-miR-342-3p, hsa-miR-6883-5p, hsa-miR-493-3p, hsa-miR-570-3p, hsa-miR-4451, hsa-miR-548x-3p, hsa-miR-520e-3p, hsa-miR-3646
